# centrosome attachment defective early emb WBPhenotype:0000771

Organism: Caenorhabditis elegans
Source: WormEnrichr library Phenotypes WormBase 2018
Set type: genes associated with a phenotype

Genes (13):
- C56A3.10 (pseudo)
- C56A3.9 (pseudo)
- dli-1 (Dynein light intermediate chain)
- F40H6.6 (pseudo)
- F59H6.3 (pseudo)
- lem-2 (LEM protein 2)
- lis-1 (Lissencephaly-1 homolog)
- rfc-3 (Replication factor C subunit 3)
- sun-1 (Sun domain-containing protein 1)
- T07G12.8 (pseudo)
- Y39C12A.2 (pseudo)
- Y75B12A.1 (pseudo)
- zyg-12 (Zygote defective protein 12)
